# CREB1 (cAMP responsive element binding protein 1)

Organism: Homo sapiens
Source: ChEA3 tissue library, brain
Content: genes co-expressed with the factor in samples of this tissue

Co-expressed genes (300):
CSNK1A1, RO60, PPP6R3, ARID2, EIF4E, PPP1CB, ANKRD10, TMEM33, LCOR, NHSL1, IGDCC4, PHIP, ACSM2A, PTBP2, ZNF286A, TLK1, CHD1, ZNF292, TMEM41B, ITGB8, SOX4, THRAP3, RFX3, CASP2, HTN1,
C6orf62, TOB1, CXADR, LCLAT1, PPIP5K2, CHD9, LDHAL6CP, RFTN2, MAP3K1, AASS, RDH16, SRSF10, SRSF6, NUSAP1, PAFAH1B2, ABCA1, ADNP, ALPK1, WNK3, SKIL, USP3, THUMPD1, OCLN, KLHL28, MTPAP,
AKR1B15, ZNF451, ANP32E, TRA2A, OR5AN1, C18orf54, FNIP1, OR52M1, CST9, UBA6, CFAP69, TMEM209, TCF12, GEMIN8P3, HTRA4, SAR1A, ZNF117, SLC39A9, MMS22L, MAPK1IP1L, SDCBP, KMT2C, SYNE2, BROX, ZFHX4,
PTEN, PTPN7, DPYSL2, TOR1AIP2, CACUL1, MIER1, STRN3, GCSAML, SOX9, GNAI3, ORC4, MRPL42, BZW1, PCDHA4, TRIM59, ALG10B, CASP14, AKAP13, MDM4, CBX5, SRGAP2C, SP4, AEBP2, INTS6, KIF20B,
SREK1, CHP1, FAM171B, ZNF518A, BAZ2B, SPATA6L, PCMTD1, NDUFB1P2, SRGAP2B, REST, G2E3, ZNF518B, NUDT16L2P, TCF4, OLA1P3, TIGD1, SLC35F1, TIA1, INO80D, RIMKLB, ZBTB10, BAG4, FAM117B, SSBP2, RP4-635E18.9,
CNOT9, FAM76A, ZNF638, MTF2, CTD-2554C21.2, TGFBR1, AC008072.1, PAN3, PUS7L, NUP107, RANBP17, FZD3, TBL1XR1, ZNF644, CEP170, ZNF570, SRP9, AL365202.1, NXNL2, RP11-307A17.2, ZNF124, RP11-153M7.3, SLC22A25, DCUN1D4, POU5F2,
ENAH, RP11-749H20.3, MLLT3, SBNO1, B3GALT1, GGNBP1, PHC3, DENND1B, PGAP1, TECRL, SLC35F5, CCDC14, HAPSTR1, ASPM, NUP43, GALR1, SUGT1, TMEM182, LSM12, CKS2, RP11-484L7.2, BARD1, NIBAN3, MARCKS, LBR,
ETNK1, SRSF3, DYNAP, CREB5, CKAP5, BNIP3L, PPP2R5E, PTGR2, HBP1, GTSF1, FGD4, TP53BP1, ARHGAP15, CALHM4, EIF3E, ASB3, NECTIN4, TRAPPC3L, ARID1B, UBE2G1, RBM4, LYL1, FAM111A, RP11-286N22.8, TMEM154,
GPATCH2L, EYA3, ZFP42, PDS5B, ZNF660, SALL3, RP1-76C18.1, ECT2, PLEKHH2, SLFN12L, CDKAL1, ZNF121, PDCD4, ADH4, C9orf72, CHD7, KIR3DX1, ARF6, STON2, NANOG, MRE11, RGPD5, HELB, MARCHF6, HMGCS1,
HTN3, NBEAL1, EFCAB3, EYS, KCNE4, ZC3H11D, PATE4, SLC5A1, POGZ, SOX11, PELI2, G3BP1, CDK6, AMD1P4, DCLRE1C, TSC22D2, ZNF969P, ACSM2B, TRPM7, CDK1, UGGT2, CRB1, SHISAL2A, UBR2, AP002962.1,
EIF2S3, ABCC9, PSMA2, TP53INP1, CAPZA1, RSPRY1, RARS2, FANCD2, SMC4, GPBP1, EIF4EP1, UGT2A1, DCAF16, RAD21, PARP15, PGGT1B, ANGPTL1, PAPOLA, SLC30A2, WSB1, DCUN1D1, STT3A, CNOT2, TEX9, TMEM236,
BCLAF1, DDX5, TAF1B, USP37, CPN2, NPAP1, GABPB2, WTAP, G6PC1, TPH2, CA5B, MEIOC, XPO1, XRCC5, LRIG2, LIN7C, ZNF207, PTPRG, MOB1B, FNBP1L, ZMYM2, FUBP1, RAD52, ORC3, GPR65
